microRNA set: PIK3R4
Species: Homo sapiens
Database: miEAA, miRTarBase mature

microRNAs (6):
hsa-miR-1226-3p, hsa-miR-192-5p, hsa-miR-26a-5p, hsa-miR-26b-5p, hsa-miR-330-3p, hsa-miR-503-5p
